Organism: Homo sapiens
Source: ChEA3 tissue library, fibroblast
Content: genes co-expressed with the factor in samples of this tissue

Co-expressed genes (300):
RP11-124L9.2, LILRA4, TMEM236, HMGB1P20, ZNF602P, PROM2, ZNF44, TMEM156, RP11-90H3.2, RP11-552F3.12, RP11-330M2.4, RP11-172F4.2, FOXP3, SPATA31C1, RPS19P3, FBXO40, RP11-425L10.1, RP11-700P18.2, RFXAP, GSTM5, HMGN2P46, DFFB, MORN3, HMGB1P5, CHTOP,
RPL5P22, RPL5P29, CTD-2554C21.2, GPATCH4, SEPTIN7P2, AC104306.1, IFT22, CLCN2, AKR1D1, BAIAP3, ITK, UBOX5, ROS1, SNX31, WBP11P1, PPIAP29, RP11-65E22.2, SUSD1, TBC1D3I, CTC-559E9.6, TMC2, CKS1BP3, RPS4XP5, HSP90AB2P, CIAO3,
RP11-643G16.4, CASP14, ENPP3, SKINT1L, HSFY1, TRPV3, CTB-47B11.1, RAB13, RP4-800G7.2, HOXA3, RP11-444E17.6, TTF2, FBXW12, LY75, RPL5P5, MTND4P35, FRRS1L, GABPB2, SPRYD4, UBAP1L, RPL7P11, WDR97, FAM221A, CCR6, CTD-2026D20.3,
TMEM53, TMT1A, CFAP206, YWHAQP5, VENTXP4, ZNF396, STMND1, PDE6A, RAET1E, RRN3P1, CENPW, DNAH3, RHOXF2, G2E3, RP11-307A17.2, RPL23P2, SLC26A8, GRK4, GPS2, FFAR4, FAM204A, RP11-288H12.3, APOBEC3A, EEF1DP5, HAMP,
NUDT9, LRG1, ATP6V0D2, VPS8, ATP6AP1L, EMC3-AS1, SRGAP3, CAPS, COL28A1, FAM86JP, RP11-346I3.2, LRTM2, LAMB4, ZMYND10, FAR2P3, WDR13, VSIG1, CIBAR1P2, PTCHD1, NR1I3, PIK3CD, RCSD1, ANAPC1P1, LRRC49, IKZF3,
TTYH1, SNRPFP1, PI4KAP2, CRYZL1, CHRNB1, CFAP54, ACSBG1, PTMA, SLC24A5, ZNF589, ZNF785, MEFV, SULT2A1, CEP126, DNAAF6, TMPRSS4, IFT38, CCNB3P1, CNTLN, ZC3H12B, MYL6B, HMGN1P10, NDUFAF2, SIRPB2, TCEAL6,
RP11-347C12.3, HSCB, SEC61A2, KLRG1, CCDC27, SDHAF4, CLEC7A, ZNF442, TMEM191C, LRTOMT, CHMP4C, SLC13A4, SEPTIN7P7, SNX15, IGSF6, CFAP97D1, SIKE1, TERB1, STRC, DNAAF1, ZNG1F, DYNC2I1, TBC1D30, C12orf60, METTL2B,
PHOX2A, CMB9-22P13.1, CYP4F8, RPP21, CCL28, TPCN2, ARID5B, TYW3, TCF23, PDCD7, DENND6B, ATF4P3, HMGB1P11, CA5A, MACROD2, ZNF620, CC2D2A, TVP23C, SNIP1, WNT9B, ISLR2, C2orf81, DNAH7, ZNF665, CEACAM22P,
RDH13, MYCBPAP, NUGGC, RP13-130D24.1, SEC14L6, RAB4B, MANSC1, CTB-134H23.3, AC156455.2, PTPN7, N4BP2L2, ZKSCAN3, CMC2, GINS3, ZNF843, HYKK, HRH4, CTSLP2, SMYD4, GPR83, ARHGEF38, LY9, NLRC3, PBLD, PRRG4,
TMEM266, COX19, POC1B, PSMC5, TOR1AIP2, ATP1A4, RPL21P135, TMEM169, RP11-364B6.2, ZNF788P, GALR1, TMEM105, NEK5, MYO1F, SCIMP, ANKRD16, RP11-583F2.1, COX18, ZNF382, NOS1, NOS2P3, SNRNP35, TCAF2, ANKRD36C, ARL17B,
NIBAN3, SPACA6, SLC52A1, EPB41L4A, RERG, ZNF169, SPN, AL354822.1, RPS6KA5, LRP2BP, ANKRD36, ABHD1, PCDHA4, RASSF6, FNIP1, LILRA6, COX20, SYNPO2L, CATSPERG, TM4SF19, HSPE1P10, PKD1L2, CTD-3088G3.8, HPSE, LYL1,
MRPS17, MKRN9P, LILRA2, CYP20A1, CCDC157, EFCAB6, ZNF253, MDS2, LILRB1, EIF3EP2, CR1, ACOT11, GGT6, ZNF793, FAM161A, CIRSR, LINC02210, AGXT, CPAMD8, KCNG4, PRDM5, SEC14L4, RAD51C, CASP10, PHYHD1

Transcription factor: SETDB2 (SET domain bifurcated histone lysine methyltransferase 2)
